# response to carbon monoxide

Organism: Homo sapiens
Source: Gene Ontology annotations
Aspect: biological process
Evidence codes: IDA direct assay; IEA electronic annotation; IMP mutant phenotype

Any process that results in a change in state or activity of a cell or an organism (in terms of movement, secretion, enzyme production, gene expression, etc.) as a result of a carbon monoxide (CO) stimulus.

Genes annotated directly (3):
- KCNMA1 (potassium calcium-activated channel subfamily M alpha 1): involved in, IDA PMID:15528406; IMP PMID:18180950
- IL10 (interleukin 10): involved in, IEA
- SOD1 (superoxide dismutase 1): involved in, IEA

Identifier: GO:0034465
Parent terms: is a response to oxygen-containing compound
